Organism: Caenorhabditis elegans
Source: TargetScan Worm 6.2
Method: predicted from conserved seed matches in 3' UTRs; 8mer sites are usually the strongest, then 7mer-m8 and 7mer-A1

Predicted targets with a conserved site (8):
- ifet-1 (Translational repressor ifet-1)
- pqn-62 (SAP domain-containing protein)
- cul-1 (Cullin-1)
- cdc-42 (Cell division control protein 42 homolog)
- bli-6 (Nematode cuticle collagen N-terminal domain-containing protein)
- pph-1 (Serine/threonine-protein phosphatase)
- F14D7.3 (Ovule protein)
- W01A8.6 (Peptidase M14 domain-containing protein)

microRNA family (representative): cel-miR-788-5p
